GO term: N-methyl-L-amino-acid oxidase activity
Species: Escherichia coli K-12
Database: Gene Ontology annotations
Description: Catalysis of the reaction: an N-methyl-L-amino acid + H2O + O2 = an L-amino acid + formaldehyde + H2O2.
Identifier: GO:0050131
Parent terms: is a oxidoreductase activity, acting on the CH-NH group of donors, oxygen as acceptor
Aspect: molecular function
Evidence codes: IBA biological aspect of ancestor; IDA direct assay; IEA electronic annotation

Genes annotated directly (1):
- solA (N-methyl-L-tryptophan oxidase): enables, IDA PMID:10220347; IEA; IBA
